2-hydroxyacylsphingosine 1-beta-galactosyltransferase activity (GO:0003851)
Mus musculus, miEAA, GO Annotations indirect mature

microRNAs (3):
- mmu-miR-297a-5p
- mmu-miR-324-3p
- mmu-miR-758-3p
